Gene list: PMC4900586-pone.0156582.s001.xlsx-Down Regulated genes-Gene Symbol
Species: Homo sapiens
Database: Enrichr library Rummagene signatures
Study: PMC4900586
Set type: gene sets mined from supplementary tables of open-access papers
Resource: https://rummagene.com/

Labelled down (243):
ABCA8, ABI3BP, ABLIM3, ACAA2, ACACB, ACAT1, ACOX2, ACP3, ACTA1, ADCY4, AIF1L, ALDH3A2, ALOX12, AMOT, ANG, ANK2, ANKRD6, AOX1, APOBEC2, APOD, ATOSA, ATP1A2, ATP6V0A4, BARX2, BEX4,
BNIPL, BOC, CA3, CAB39L, CAPN3, CASQ2, CAV3, CBX7, CCL15, CCL23, CCNG1, CDO1, CEACAM1, CEACAM21, CEACAM5, CEACAM6, CEACAM7, CES2, CFD, CFH, CGNL1, CILP, CIRBP, CLDN8, CLEC3B,
COBL, COMP, COX7A1, CPEB3, CRACDL, CRCT1, CRISP3, CRNN, CRYAB, CSTB, CXCL12, CYP2E1, CYP2J2, CYP3A5, DCLK1, DEPTOR, DIO2, DNASE1L3, DPT, EBF1, ECM1, EDNRB, EFHD1, EMP1, ENDOU,
ENO3, ENTREP1, EPHX2, EPS8L1, ETFDH, EYA2, FAM107A, FAM149A, FAM171A1, FAM3B, FAM3D, FGL2, FHL1, FMO2, FMO3, FRZB, GALNT16, GAS7, GCNT3, GCOM1, GDF10, GDPD3, GHR, GIMAP6, GNG11,
GPD1L, GPX3, GSTM1, GSTM5, GYPC, HADH, HLF, HOPX, HPGD, HSPB8, ID4, IGFBP5, IL17D, ITM2A, JAM2, KAT2B, KRT13, KRT4, KRT78, LDB2, LDB3, LDOC1, LIMCH1, LMO2, LPIN1,
LPL, MAL, MALL, MAMDC2, MAN1C1, MB, ME3, MEF2C, MEIS1, MFAP4, MGLL, MGP, MGST2, MMRN1, MSRA, MYBPC1, MYH11, MYH2, MYH7, MYL1, MYL11, MYO5C, MYOM1, MYOM2, MYZAP,
NEB, NFIX, NKX2-3, NNAT, NOSTRIN, NR2F2, NUCB2, OLFML1, PAMR1, PARM1, PAX9, PBX1, PDK4, PEG3, PENK, PGAM2, PGM5, PITX2, PKIA, PLAC9, PLAGL1, PLN, PLPP3, POLR2M, PPARG,
PPL, PPP1R1A, PPP1R3C, PRSS1, PRSS2, PRSS3, PRSS3P2, PSCA, PSG1, PSG3, PSG4, PSG6, PSG7, PSG8, PSG9, PTN, RBP7, RCAN2, RECK, RGS5, RHCG, RNASE4, RRAGD, SASH1, SCARA5,
SCEL, SCNN1B, SELENBP1, SERPINA5, SESN1, SFRP1, SGCG, SH3BGRL2, SHE, SHROOM3, SIM2, SLC16A6, SLC24A3, SLC25A4, SLC7A2, SLITRK5, SLN, SLURP1, SORBS2, SPARCL1, SPINK5, SPINK7, SPRR3, SPRY2, STN1,
SYNGR1, TF, TGFBR3, TGM3, THBS4, TLE2, TMEM47, TMOD1, TMPRSS11B, TNMD, TNNC2, TNNI2, TP53INP2, TRIP10, TSPAN7, TXNIP, UBL3, ZNF423
